GGGACUG
Homo sapiens, miEAA, miRBase Seed family mature

microRNAs (2):
- hsa-miR-3199
- hsa-miR-8052
